microRNA set: negative regulation of cell-substrate adhesion (GO:0010812)
Species: Homo sapiens
Database: miEAA, GO Annotations indirect mature

microRNAs (229):
hsa-let-7a-5p, hsa-let-7e-5p, hsa-let-7f-5p, hsa-miR-1-3p, hsa-miR-101-3p, hsa-miR-10b-5p, hsa-miR-1207-5p, hsa-miR-122-5p, hsa-miR-1227-5p, hsa-miR-1233-5p, hsa-miR-124-3p, hsa-miR-1249-5p, hsa-miR-1252-3p, hsa-miR-125a-3p, hsa-miR-125b-5p, hsa-miR-1277-3p, hsa-miR-128-1-5p, hsa-miR-128-2-5p, hsa-miR-128-3p, hsa-miR-129-5p, hsa-miR-1304-3p, hsa-miR-133a-5p, hsa-miR-133b, hsa-miR-139-5p, hsa-miR-142-3p,
hsa-miR-144-3p, hsa-miR-145-5p, hsa-miR-146a-5p, hsa-miR-146b-5p, hsa-miR-148a-3p, hsa-miR-148b-3p, hsa-miR-149-3p, hsa-miR-149-5p, hsa-miR-152-3p, hsa-miR-155-5p, hsa-miR-17-5p, hsa-miR-181a-5p, hsa-miR-1827, hsa-miR-185-5p, hsa-miR-1909-3p, hsa-miR-1910-3p, hsa-miR-1914-3p, hsa-miR-192-5p, hsa-miR-199a-5p, hsa-miR-200b-3p, hsa-miR-200b-5p, hsa-miR-200c-3p, hsa-miR-204-5p, hsa-miR-2054, hsa-miR-20a-5p,
hsa-miR-20b-3p, hsa-miR-211-5p, hsa-miR-2114-5p, hsa-miR-215-5p, hsa-miR-218-5p, hsa-miR-22-3p, hsa-miR-221-3p, hsa-miR-2278, hsa-miR-23b-3p, hsa-miR-24-3p, hsa-miR-2467-3p, hsa-miR-2681-3p, hsa-miR-26b-5p, hsa-miR-27b-3p, hsa-miR-296-5p, hsa-miR-29c-3p, hsa-miR-30a-3p, hsa-miR-30a-5p, hsa-miR-30b-5p, hsa-miR-30c-5p, hsa-miR-30d-5p, hsa-miR-30e-5p, hsa-miR-31-3p, hsa-miR-31-5p, hsa-miR-3127-5p,
hsa-miR-3150b-3p, hsa-miR-3183, hsa-miR-3187-3p, hsa-miR-320c, hsa-miR-326, hsa-miR-331-5p, hsa-miR-335-3p, hsa-miR-335-5p, hsa-miR-340-5p, hsa-miR-34a-5p, hsa-miR-34b-3p, hsa-miR-34c-5p, hsa-miR-3612, hsa-miR-3613-3p, hsa-miR-3616-5p, hsa-miR-363-3p, hsa-miR-3646, hsa-miR-3664-3p, hsa-miR-3678-3p, hsa-miR-3688-3p, hsa-miR-375-3p, hsa-miR-377-5p, hsa-miR-3918, hsa-miR-3934-5p, hsa-miR-3936,
hsa-miR-3937, hsa-miR-410-3p, hsa-miR-4257, hsa-miR-4267, hsa-miR-4268, hsa-miR-4292, hsa-miR-4306, hsa-miR-4308, hsa-miR-4433a-3p, hsa-miR-4446-3p, hsa-miR-4456, hsa-miR-449a, hsa-miR-4517, hsa-miR-4519, hsa-miR-4520-2-3p, hsa-miR-4520-3p, hsa-miR-4529-5p, hsa-miR-455-3p, hsa-miR-4640-5p, hsa-miR-4644, hsa-miR-4654, hsa-miR-4675, hsa-miR-4687-3p, hsa-miR-4695-5p, hsa-miR-4721,
hsa-miR-4722-5p, hsa-miR-4723-3p, hsa-miR-4725-5p, hsa-miR-4726-5p, hsa-miR-4728-5p, hsa-miR-4741, hsa-miR-4753-5p, hsa-miR-4755-5p, hsa-miR-4763-3p, hsa-miR-4768-3p, hsa-miR-4769-5p, hsa-miR-4779, hsa-miR-4784, hsa-miR-4793-5p, hsa-miR-4795-5p, hsa-miR-483-3p, hsa-miR-483-5p, hsa-miR-484, hsa-miR-485-5p, hsa-miR-486-3p, hsa-miR-490-3p, hsa-miR-490-5p, hsa-miR-493-3p, hsa-miR-5006-3p, hsa-miR-504-3p,
hsa-miR-504-5p, hsa-miR-5088-3p, hsa-miR-5093, hsa-miR-515-5p, hsa-miR-5194, hsa-miR-5196-3p, hsa-miR-519d-5p, hsa-miR-519e-5p, hsa-miR-541-3p, hsa-miR-542-3p, hsa-miR-548ac, hsa-miR-548bb-3p, hsa-miR-548d-3p, hsa-miR-548h-3p, hsa-miR-548m, hsa-miR-548z, hsa-miR-5583-3p, hsa-miR-5588-3p, hsa-miR-5695, hsa-miR-573, hsa-miR-577, hsa-miR-592, hsa-miR-597-5p, hsa-miR-605-5p, hsa-miR-607,
hsa-miR-6086, hsa-miR-623, hsa-miR-627-3p, hsa-miR-6499-3p, hsa-miR-650, hsa-miR-6508-3p, hsa-miR-6509-5p, hsa-miR-6511a-5p, hsa-miR-6515-5p, hsa-miR-6516-5p, hsa-miR-654-5p, hsa-miR-665, hsa-miR-6721-5p, hsa-miR-6722-3p, hsa-miR-6733-3p, hsa-miR-6736-3p, hsa-miR-6738-5p, hsa-miR-6755-5p, hsa-miR-6761-3p, hsa-miR-6762-5p, hsa-miR-6768-3p, hsa-miR-6769a-5p, hsa-miR-6769b-3p, hsa-miR-6769b-5p, hsa-miR-6778-5p,
hsa-miR-6782-5p, hsa-miR-6785-5p, hsa-miR-6791-5p, hsa-miR-6797-5p, hsa-miR-6800-3p, hsa-miR-6804-3p, hsa-miR-6805-5p, hsa-miR-6807-5p, hsa-miR-6816-3p, hsa-miR-6825-5p, hsa-miR-6840-3p, hsa-miR-6845-5p, hsa-miR-6847-5p, hsa-miR-6877-5p, hsa-miR-6881-5p, hsa-miR-6883-5p, hsa-miR-7106-5p, hsa-miR-7110-3p, hsa-miR-7152-3p, hsa-miR-764, hsa-miR-765, hsa-miR-7847-3p, hsa-miR-7977, hsa-miR-9-5p, hsa-miR-92a-2-5p,
hsa-miR-93-3p, hsa-miR-935, hsa-miR-940, hsa-miR-98-5p
